21606961
Homo sapiens, miEAA, miRBase Pubmed precursor

microRNAs (28):
hsa-mir-3117, hsa-mir-3136, hsa-mir-3140, hsa-mir-3150b, hsa-mir-3151, hsa-mir-3154, hsa-mir-3177, hsa-mir-3183, hsa-mir-3190, hsa-mir-3936, hsa-mir-3942, hsa-mir-4474, hsa-mir-4637, hsa-mir-4774, hsa-mir-5000, hsa-mir-5006, hsa-mir-5186, hsa-mir-5187, hsa-mir-5188, hsa-mir-5189, hsa-mir-5190, hsa-mir-5191, hsa-mir-5192, hsa-mir-5193, hsa-mir-5194,
hsa-mir-5195, hsa-mir-5196, hsa-mir-5197
